Organism: Xenopus tropicalis
Source: Gene Ontology annotations
Aspect: cellular component
Evidence codes: IBA biological aspect of ancestor

Genes annotated directly (1):
- itga1: part of, IBA

GO term: integrin alpha1-beta1 complex
An integrin complex that comprises one alpha1 subunit and one beta1 subunit.
Identifier: GO:0034665
Synonyms: alpha1-beta1 integrin complex; VLA-1 complex
Parent terms: is a integrin complex
